microRNA set: Sarcopenia
Species: Homo sapiens
Database: miEAA, MNDR precursor

microRNAs (18):
- hsa-let-7b
- hsa-let-7e
- hsa-mir-127
- hsa-mir-134
- hsa-mir-195
- hsa-mir-22
- hsa-mir-223
- hsa-mir-25
- hsa-mir-27a
- hsa-mir-27b
- hsa-mir-29a
- hsa-mir-29c
- hsa-mir-30d
- hsa-mir-335
- hsa-mir-379
- hsa-mir-433
- hsa-mir-539
- hsa-mir-98
